# KLF13 (KLF transcription factor 13)

Organism: Homo sapiens
Source: ChEA3 tissue library, brain
Content: genes co-expressed with the factor in samples of this tissue

Co-expressed genes (300):
CAMKK2, NPTX1, CBX7, TMEM151B, GRIN2C, FAM131B, IQSEC3, MAPK8IP3, ATP1A1, SLC8A2, ADAM11, SLC12A5, CPLX2, DAB2IP, GABRD, KLC2, CNTNAP1, TUBB4A, SPOCK2, GRM4, KCNJ9, SYNGR1, SEMA3G, KCNC1, PPFIA4,
CLSTN1, GAS7, RP5-1187M17.10, TLE5, CLSTN3, NXPH3, PHYHIP, ATP1A3, TEF, PPP2R5B, KCNC3, MINK1, SLC6A17, DLG4, STX1B, ABCA2, MEF2D, DNAJB2, TPPP, SCAMP5, EEF1A2, FAIM2, PKD1, GABRA6, ABTB1,
KCTD2, CAMTA2, GRK2, NISCH, CRTC1, CBLN3, CHGB, SH3GL2, HCN2, MCF2L, ATP6V1G2, KIAA0513, MTSS2, PIP5K1C, PACSIN1, TLE2, HR, TNXB, BRSK1, HID1, SBF1, NDRG4, SKI, SLC22A31, LMAN1L,
PRRT2, LMTK1, NFIX, MAPK8IP2, MDGA1, IQSEC1, SIRPA, STXBP1, RAP1GAP2, FKBP8, APBB1, SPTB, CDH22, SLC17A7, SPTBN2, ARHGAP23, KIF1A, SCN1B, GRAMD1B, RASGRF1, TMEM63C, AC255361.1, TOM1L2, TIAM1, SLC6A7,
LCN8, FBXO41, TMCC2, NCDN, FAT2, SRCIN1, ENO2, ARHGEF25, AJM1, THRA, CHRD, SLC6A1, LYNX1, KNDC1, GABBR1, NDRG2, IL16, LGI3, KCNQ2, COBL, KLF9, ACAP3, CEP170B, IQSEC2, IGSF8,
SCRT1, KIFC2, ALDOC, FBXL16, GPR162, PLCH2, MLLT6, GNG13, ATN1, GOLGA7B, GDI1, HTR5A, NRXN2, SUN2, CIC, WBP2, CDK18, SNAP91, PTK2B, JPH4, WSCD2, DNM1, SPOCK1, PPP1R9B, DIRAS2,
KCNK9, KCNK1, AC000078.5, STMN3, PLEKHM2, ABLIM1, FOXO4, UNC5A, CADM4, DMTN, CHN2, PPP1R16B, B3GAT1, RNF112, MAPK8IP1, MADD, AGAP3, CADM3, MGAT3, GNB1, BSN, PDIA2, SLC22A17, RIMS3, RPH3A,
CAMK2B, PDZD4, MICAL2, BCL2L2, GPRC5B, SHANK1, ASPNAT, ATP2A2, CRY2, PPP2R2C, DOC2B, ATP2B2, ZBTB4, SCN2B, SEPTIN5, OGDHL, RGS11, TNK2, DIRAS1, SPRYD3, KCNAB2, CALM3, KIF5A, ITPK1, NCS1,
ATXN7L3, JPH3, NDRG1, CRHR1, GSK3A, CLIP3, ZBTB47, APLP1, DNAJC5, TSPAN9, AGAP2, PRKCZ, SH3GLB2, MYRF, RALGDS, NR1D1, PPFIA3, MTCL2, MAP3K10, DGKZ, GRINA, PRRT1, PI4KA, PITPNM3, TPCN1,
ARF3, TP53INP2, SNAP25, RHOB, ADORA1, GNAO1, AVPR2, MT-ND1, NEURL1, ITM2B, SV2A, MGLL, PRKCG, RUSC2, GGT7, C14orf132, SHISA8, PRR35, GIT1, AP002530.2, SYP, TOLLIP, SEPTIN4, NIPAL3, SYT2,
RBFOX3, SYN1, PANX2, KLHDC3, RAB11FIP5, CA10, SLC25A23, CTSF, INPP5J, RAP1GAP, CNTN2, ARHGEF2, ANKH, SNPH, CD99L2, JADE2, CKMT1B, GABARAPL1, GRIN1, SNN, NPTXR, BRSK2, RUNDC3A, BIN1, ILRUN,
PSD2, YPEL4, NYAP1, ARHGEF17, CAMKK1, ZC3H7B, ZBTB18, PPP3R1, TTBK1, DCTN1, HRH3, ZFYVE28, ANAPC2, MAPRE3, MAN2A2, CASKIN1, RAB37, MPRIP, RAB3A, MT-ND2, FBXO31, ADGRL1, NACC2, ABCA3, SCRN1
